Compound: Loxapine hydrochloride
Species: Homo sapiens
Database: DSigDB
Evidence: approved drug, PubChem bioassay activity

Targets (5):
- DRD2 (dopamine receptor D2)
- DRD3 (dopamine receptor D3)
- DRD4 (dopamine receptor D4)
- HTR2A (5-hydroxytryptamine receptor 2A)
- HTR2C (5-hydroxytryptamine receptor 2C)
